Organism: Homo sapiens
Source: Harmonizome dataset HMDB Metabolites of Enzymes
Set type: metabolite
Association: protein-metabolite associations by manual literature curation
Measurement: association by literature curation

Genes (34):
MOGAT2 CEL PNLIP PNPLA3 PNLIPRP2 PLB1 PNPLA4 LIPA LIPG MTTP PNLIPRP1 CPT2 DGAT1 LIPE SLC27A1 APOE APOA1 APOB APOC3 P4HB CPT1B APOA5 MOGAT3 CETP DGAT2
CPT1A APOA4 MGLL CES1 LIPF LIPC LPL CD36 MOGAT1

Gene set: TG(16:1(9Z)/22:1(13Z)/20:4(8Z,11Z,14Z,17Z))
Link: http://www.hmdb.ca/metabolites/HMDB48716
